Set: positioning
Species: Homo sapiens
Database: Harmonizome dataset GeneRIF Biological Term Annotations
Set type: biological term
Association: gene-biological term associations from literature-supported statements describing functions of genes
Measurement: association by literature curation

Genes (115):
ACTB, ADRB2, AICDA, AKAP7, AKAP9, ANXA2, ATOX1, ATP2B2, BCL2, BIN1, CA2, CACNA1A, CCDC141, CCL20, CCN2, CCR6, CD1D, CDK1, CDK6, CDKN1A, CENPB, CHRM1, CLASP1, CLDN1, CTCF,
CXCL12, CXCL13, CXCL8, CXCR3, CXCR4, CXCR5, DCTN1, DISC1, DLG1, DLGAP1, DNMT1, DYNLL1, DYRK1A, ECT2, EMD, EP400, ESR1, EXTL2, EZR, F3, F7, FEN1, FN1, GBA3, GNRHR,
GOLGA4, GTF2A1, H19, H2AZ1, HIF1AN, HSD11B1, IKBKG, IL6, KAT5, KCNH2, KIF18A, KIF2A, KIF2C, KIF5B, KRAS, LMNA, MAPT, MARK1, MCM3AP, MFN2, MISP, MSH2, MSH6, MSN, MYL4,
NCAM1, NCOR2, NEDD8, OSBPL1A, PAK4, PDCD6IP, PLEC, PLK1, PPARA, PRKAR2A, RAB34, RAB7A, RAN, RDX, RELA, RELN, RHOA, RILP, ROCK1, RPA1, S100A10, SELL, SH3GLB2, SLC1A1, SOX6,
SPI1, SPP1, SRC, SUN1, SYNE2, TBP, TLN1, TLR4, TP53, TRAF2, TRPM7, UBA3, UGDH, UTRN, VCP
